Esophageal Achalasia
Homo sapiens, DisGeNET, all sources

UMLS: C0014848
Class: Disease or Syndrome

Score 0.3 or more (4):
- HLA-DQA1 (major histocompatibility complex, class II, DQ alpha 1)
- HLA-DQB1 (major histocompatibility complex, class II, DQ beta 1)
- NOS1 (nitric oxide synthase 1)
- CRLF1 (cytokine receptor like factor 1)

Score 0.1 to 0.3 (10):
LMNA, SPRY2, AAAS, GUCY1A1, IARS2, ACTB, GLA, FLVCR1, GMPPA, TRAPPC11

Score below 0.1, mostly text-mined (35):
- NPNT (nephronectin)
- FUT3 (fucosyltransferase 3 (Lewis blood group))
- POMC (proopiomelanocortin)
- HLA-DRB1 (major histocompatibility complex, class II, DR beta 1)
- KIT (KIT proto-oncogene, receptor tyrosine kinase)
- RET (ret proto-oncogene)
- TNF (tumor necrosis factor)
- TP53 (tumor protein p53)
- WNT2 (Wnt family member 2)
- PTPN22 (protein tyrosine phosphatase non-receptor type 22)
- RBM45 (RNA binding motif protein 45)
- AGA (aspartylglucosaminidase)
- CALR (calreticulin)
- CCK (cholecystokinin)
- DBI (diazepam binding inhibitor, acyl-CoA binding protein)
- ECI1 (enoyl-CoA delta isomerase 1)
- IL10 (interleukin 10)
- IL13 (interleukin 13)
- LTA (lymphotoxin alpha)
- MMP2 (matrix metallopeptidase 2)
- MMP9 (matrix metallopeptidase 9)
- NOS3 (nitric oxide synthase 3)
- SERPINE1 (serpin family E member 1)
- SERPINB2 (serpin family B member 2)
- POLG (DNA polymerase gamma, catalytic subunit)
- RNASE2 (ribonuclease A family member 2)
- S100A1 (S100 calcium binding protein A1)
- S100B (S100 calcium binding protein B)
- VIPR1 (vasoactive intestinal peptide receptor 1)
- PNMA2 (PNMA family member 2)
- IL22 (interleukin 22)
- IL23A (interleukin 23 subunit alpha)
- TWNK (twinkle mtDNA helicase)
- ISLR2 (immunoglobulin superfamily containing leucine rich repeat 2)
- MIR130A (microRNA 130a)
